# DSIF complex

Organism: Gallus gallus
Source: Gene Ontology annotations
Aspect: cellular component
Evidence codes: IBA biological aspect of ancestor; IEA electronic annotation; ISS sequence or structural similarity

A heterodimeric protein complex formed of Spt4 and Spt5 proteins which is expressed in eukaryotes from yeast to man. DSIF is an inhibitory elongation factor that promotes RNA polymerase II transcriptional pausing, but can also stimulate transcriptional elongation under certain conditions, and may play a role in RNA processing via its physical association with mRNA capping enzymes.

Genes annotated directly (2):
- SUPT4H1 (SPT4 homolog, DSIF elongation factor subunit): part of, IBA; IEA
- SUPT5H (SPT5 homolog, DSIF elongation factor subunit): part of, IBA; IEA; ISS

Identifier: GO:0032044
Synonyms: 5,6-Dichloro-1-beta-D-ribofuranosylbenzimidazole sensitivity inducing factor complex; DRB sensitivity inducing factor complex; Spt4-Spt5 complex; Spt5-Spt4 complex
Parent terms: is a transcription elongation factor complex
